Cell type: T helper 1(Th1) cell, Retina
Species: Homo sapiens
Database: CellMarker 2.0
Cell Ontology: CL:0000545
Papers: Single-Cell Transcriptomic Comparison of Human Fetal Retina, hPSC-Derived Retinal Organoids, and Long-Term Retinal Cultures. Cell reports 2020 (PMID 32023475)
Tissue: Retina
Condition: normal

Marker genes (1):
- ATOH7 (atonal bHLH transcription factor 7): experiment (PMID 32023475)
